Organism: Homo sapiens
Source: miEAA, GO Annotations indirect mature

microRNAs (77):
hsa-let-7b-5p, hsa-let-7d-5p, hsa-miR-122-5p, hsa-miR-1229-3p, hsa-miR-1267, hsa-miR-1277-5p, hsa-miR-1307-3p, hsa-miR-1343-5p, hsa-miR-143-5p, hsa-miR-183-5p, hsa-miR-190a-3p, hsa-miR-203b-3p, hsa-miR-214-3p, hsa-miR-221-3p, hsa-miR-26b-5p, hsa-miR-27a-3p, hsa-miR-27b-3p, hsa-miR-3135b, hsa-miR-3153, hsa-miR-3183, hsa-miR-320a-3p, hsa-miR-320b, hsa-miR-335-5p, hsa-miR-342-3p, hsa-miR-3612,
hsa-miR-3619-5p, hsa-miR-3652, hsa-miR-4270, hsa-miR-4278, hsa-miR-4300, hsa-miR-4430, hsa-miR-4441, hsa-miR-4445-5p, hsa-miR-4462, hsa-miR-4487, hsa-miR-4524b-3p, hsa-miR-4638-5p, hsa-miR-4716-3p, hsa-miR-4723-3p, hsa-miR-4723-5p, hsa-miR-500b-3p, hsa-miR-5011-5p, hsa-miR-504-3p, hsa-miR-513a-5p, hsa-miR-5190, hsa-miR-5196-3p, hsa-miR-5591-5p, hsa-miR-5698, hsa-miR-6077, hsa-miR-6499-3p,
hsa-miR-650, hsa-miR-6510-5p, hsa-miR-6726-5p, hsa-miR-6731-5p, hsa-miR-6732-5p, hsa-miR-6733-5p, hsa-miR-6739-5p, hsa-miR-6754-5p, hsa-miR-6760-5p, hsa-miR-6769b-3p, hsa-miR-6773-3p, hsa-miR-6783-5p, hsa-miR-6787-3p, hsa-miR-6794-5p, hsa-miR-6805-5p, hsa-miR-6870-5p, hsa-miR-6873-5p, hsa-miR-6879-3p, hsa-miR-7-5p, hsa-miR-7111-3p, hsa-miR-7111-5p, hsa-miR-7158-3p, hsa-miR-761, hsa-miR-8085, hsa-miR-920,
hsa-miR-939-5p, hsa-miR-9500

microRNA set: maintenance of presynaptic active zone structure (GO:0048790)
